Serum alkaline phosphatase raised
Homo sapiens, DisGeNET, all sources

UMLS: C1314665
Class: Finding

Score 0.3 or more (1):
- PIGB (phosphatidylinositol glycan anchor biosynthesis class B)

Score 0.1 to 0.3 (66):
- CLCN7 (Cl-/H+ antiporter 7)
- CYP27B1 (cytochrome P450 family 27 subfamily B member 1)
- G6PC1 (glucose-6-phosphatase catalytic subunit 1)
- GPC1 (glypican 1)
- HNF4A (hepatocyte nuclear factor 4 alpha)
- HNRNPA1 (heterogeneous nuclear ribonucleoprotein A1)
- HNRNPA2B1 (heterogeneous nuclear ribonucleoprotein A2/B1)
- IL12A (interleukin 12A)
- IL12RB1 (interleukin 12 receptor subunit beta 1)
- IRF5 (interferon regulatory factor 5)
- LBR (lamin B receptor)
- TNFRSF11B (TNF receptor superfamily member 11b)
- ABCB4 (ATP binding cassette subfamily B member 4)
- PHEX (phosphate regulating endopeptidase X-linked)
- POU2AF1 (POU class 2 homeobox associating factor 1)
- PTH1R (parathyroid hormone 1 receptor)
- RB1 (RB transcriptional corepressor 1)
- SLC2A2 (solute carrier family 2 member 2)
- SPIB (Spi-B transcription factor)
- AKR1D1 (aldo-keto reductase family 1 member D1)
- TP53 (tumor protein p53)
- VCP (valosin containing protein)
- VDR (vitamin D receptor)
- FGF23 (fibroblast growth factor 23)
- ABCB11 (ATP binding cassette subfamily B member 11)
- TNFRSF11A (TNF receptor superfamily member 11a)
- SQSTM1 (sequestosome 1)
- CYP7B1 (cytochrome P450 family 7 subfamily B member 1)
- PIGL (phosphatidylinositol glycan anchor biosynthesis class L)
- PLEKHM1 (pleckstrin homology and RUN domain containing M1)
- TNFSF15 (TNF superfamily member 15)
- SLC25A13 (solute carrier family 25 member 13)
- TCIRG1 (T cell immune regulator 1, ATPase H+ transporting V0 subunit a3)
- CHEK2 (checkpoint kinase 2)
- SIK3 (SIK family kinase 3)
- TNPO3 (transportin 3)
- COG4 (component of oligomeric golgi complex 4)
- PGAP2 (post-GPI attachment to proteins 2)
- SOST (sclerostin)
- GDAP1 (ganglioside induced differentiation associated protein 1)
- UGT1A10 (UDP glucuronosyltransferase family 1 member A10)
- UGT1A8 (UDP glucuronosyltransferase family 1 member A8)
- UGT1A7 (UDP glucuronosyltransferase family 1 member A7)
- UGT1A6 (UDP glucuronosyltransferase family 1 member A6)
- UGT1A5 (UDP glucuronosyltransferase family 1 member A5)
- UGT1A9 (UDP glucuronosyltransferase family 1 member A9)
- UGT1A4 (UDP glucuronosyltransferase family 1 member A4)
- UGT1A1 (UDP glucuronosyltransferase family 1 member A1)
- UGT1A3 (UDP glucuronosyltransferase family 1 member A3)
- TRPV6 (transient receptor potential cation channel subfamily V member 6)
- PIGV (phosphatidylinositol glycan anchor biosynthesis class V)
- FAM20C (FAM20C golgi associated secretory pathway kinase)
- CCDC47 (coiled-coil domain containing 47)
- ZNF687 (zinc finger protein 687)
- FKBP10 (FKBP prolyl isomerase 10)
- ELMO2 (engulfment and cell motility 2)
- MMEL1 (membrane metalloendopeptidase like 1)
- PIGO (phosphatidylinositol glycan anchor biosynthesis class O)
- PIGY (phosphatidylinositol glycan anchor biosynthesis class Y)
- PGAP3 (post-GPI attachment to proteins phospholipase 3)
- CYP2R1 (cytochrome P450 family 2 subfamily R member 1)
- SLC34A3 (solute carrier family 34 member 3)
- VMA12 (vacuolar ATPase assembly factor VMA12)
- SGMS2 (sphingomyelin synthase 2)
- PIGW (phosphatidylinositol glycan anchor biosynthesis class W)
- PTCHD1-AS (PTCHD1 and PHEX antisense RNA)
